Organism: Homo sapiens
Source: miEAA, TAM Function precursor

microRNAs (28):
hsa-mir-1288, hsa-mir-34a, hsa-let-7c, hsa-mir-125b-1, hsa-let-7a-2, hsa-let-7a-1, hsa-let-7g, hsa-mir-484, hsa-mir-144, hsa-mir-125b-2, hsa-mir-223, hsa-let-7b, hsa-mir-1207, hsa-mir-375, hsa-let-7e, hsa-mir-129-1, hsa-mir-124-3, hsa-mir-331, hsa-mir-1237, hsa-mir-124-2, hsa-let-7d, hsa-mir-625, hsa-mir-129-2, hsa-mir-23b, hsa-mir-124-1,
hsa-mir-23a, hsa-mir-20a, hsa-mir-195

microRNA set: Glucose Metabolism
